Factor: ZNF24 (zinc finger protein 24) (part 1 of 2)
Species: Homo sapiens
Database: GTRD 20.06
Method: at least one ChIP-seq meta-cluster of the factor in the promoter, -1000 to +100 bp from the transcription start site

Bound genes (5304):
DSCR4, IL27, SLC25A6, RPL35, ENSG00000266929, SYVN1, ADGRG5, MIR30C2, VRK1, WARS2, CORO2A, KRT18P57, TUBGCP5, RNF216, JAK2, SNORA13, LINC01589, NBPF15, HECTD1, CSRNP1, FKBP1A, RBM8A, ARHGEF26, NRSN2-AS1, ZZEF1,
AC015574.1, CDC42SE1, DRC9, UBALD1, DENND1B, ENSG00000277112, NEXN-AS1, PARP6, RCOR1, KDM2B, SH3BP5, CROCCP3, KLLN, TBC1D12, IKBKB-DT, AC073896.4, ZKSCAN2-DT, TG, GSTA3, PXK, RNU5A-8P, FLT3LG, RPL5P21, TRMT2A, DGCR8,
ZNF585A, DCAKD, PSMG3-AS1, ZNF358, FAM178B, LINC02482, MGLL, HROB, AL732292.2, XXYLT1, GDF15, HMGN1, BAG5, SKP2, EXOSC5, IKBKG, LTA4H, CSTF2, AC105275.2, PRMT5, BCL2L12, CDHR3, FBXL16, GALK2, RNA5SP60,
RNU6-418P, FRG1CP, UBE2V1P4, ZDHHC18, CAPS2, FBXO8, KLHDC3, SH2D4B, ATP5MJ, IRF3, AL008635.1, LINC00607, WDR25, A1BG-AS1, RSAD1, RPL37A, MAP3K9, BRF1, EIF2S1, FRG1HP, INTS15, DR1, MCC, RNFT2, NCAM1-AS2,
POR, ARPC5L, ENSG00000252211, TSPYL6, SLC35F5, YAF2, MLEC, SEMA6A, AL021578.1, NFE2L2, SNAP47, FMNL2, FOXA1, GGACT, PPP4R3A, CDYL-AS1, CALM2, SMAGP, HMGB1, ADAMTS14, VWA3B, ZCCHC14, AP5S1, ENSG00000223508, BTRC,
RAB14, RAPGEF5, EMID1, ENSG00000271040, SYT17, THOC7, LOC105371773, RNVU1-31, NR2F2, DCBLD1, MROH7, ATP13A3, CAPN5, UBQLN1, ENSG00000224086, AC005256.1, ENSG00000203497, CDH23, YPEL2, LINC01547, EDC3, TMC5-AS1, ZNF12, SNORA26, SPG21,
RP1, CTNNB1, ARMC7, SLC26A8, TSC22D4, ENSG00000269590, SNHG33, GINS1, KDM5C, LOC124902923, AL355994.3, ARVCF, AC005597.1, CSRP1, AC009133.4, LINC01347, SPSB1, METAP2, TRAM1, CDC42EP1, CZIB, KLHL32, LINC02356, ENSG00000215067, ELAVL2,
VWA8-AS1, SUSD1, VPS33A, SPRING1, ANKRD34C-AS1, TIMM9, ENSG00000257221, UBE2M, ACTR8, C20orf141, NSMCE2, CFAP45, ALDH9A1, LOC124904411, TOB1, STX16-NPEPL1, SRP9, SHF, LOC100288637, CCZ1B, INTS5, MIR4710, TRIM37, SLC50A1, ATG16L2,
FOXP4-AS1, EI24, TTC4, CNPPD1, ZNF219, MAN1C1, MISO1, RNASEH1, Z94721.1, DYRK1A, TANC1, ACKR2, AC018731.1, CHMP4A, TNFRSF12A, STX2, AL138760.1, LINC02749, SYNGR4, ZFYVE26, EOGT, THAP8, PCSK7, ABCA7, ENSG00000244239,
DUSP7, HLF, TNPO2, KCNH2, BBOF1, ENSG00000258186, PDS5A, SNORD54, NECAB2, HES6, FAM227B, MNAT1, EFHB, LINC00933, ENSG00000261332, IPO9, ATP13A1, PLXNA3, GYG1, BMS1P4, SGK3, ZNF628, NBPF19, WDR62, PIAS4,
BCL2L1, SYTL5, EXOC3L1, GYG2, ZBTB17, GABARAP, AC091271.1, PPM1F, RN7SL705P, ERI2, DUSP13B, ARHGAP1, ZNF561-AS1, ATP2A2, TRIM2, C11orf96, EIF4G1, ITM2C, ATP6V1F, CASC9, ARID3B, ENSG00000273677, RUBCN, MLLT6, NCAM1,
ENSG00000279306, CISD1, RNF43, ENSG00000177337, SLC35A3, AGK, LMNB1-DT, EOLA1, LYSET, FASTKD4, SEC24D, NCOA2, WDR4, RNPS1, DIXDC1, ENSG00000270761, CASZ1, ZBED8L, BMF, SEC14L1, RANBP1, ZNF652-AS1, SSR4P1, KCTD10, LINC01778,
AC005614.1, FZD4-DT, DNHD1, AC082651.4, DTWD1, PRSS16, NXPH3, CARD10, AL512598.1, GARIN5A, MLKL, USP39, SPTSSA, ZNF786, MNT, COPS7A, NMRAL1, AC074286.1, TOMM40, RPL23AP21, GRSF1, PCOLCE-AS1, SPACA5, SLC25A5, DDX11L10,
RNU1-6P, PARD6B, FABP5, GXYLT2, NUMA1, TDG, ENSG00000237352, ITFG2-AS1, AP3S1, GPR137, CTSC, MTBP, FYTTD1, UTP11, PRKACB, PPM1H, RBM15, IQCH, CMC1, GRHL3, SYNGR3, SLC25A13, TAGLN2, ZMPSTE24, AC004803.1,
DNASE1, RBM4B, ENSG00000200741, ZNF500, ENSG00000267001, RAET1K, FBXO30, RFXANK, RNF187, TSFM, DFFB, CCDC88B, EOLA1-DT, TGFBR3, RDUR, ARHGAP33, DRG2, CADM4, CDKN2C, INAVA, ACVR2A, DAGLA, CCNT1, WDR26, LINC01664,
CFAP52, AC012313.9, RWDD2B, CCDC7, FNDC11, HPX, PLAU, ENSG00000229970, SLC7A6, CDC42EP4, MAIP1, HOXC13, TCP10L, MAST1, PIGL, EFNB1, HSP90AB1, ZNF189, MAGIX, PFKM, TUT1, MOAP1, NIPBL, SLC12A2-DT, IFT56,
PRKAG2, CDIPTOSP, KRT8, UNC93B1, WDR36, LRRC47, AP001412.1, MADCAM1, RAD51AP1, TADA1, DNAAF10, B3GALT4, COPG1, NYAP1, ADNP, LOC105370670, MIR548AW, MIR5689HG, TLE2, FIRRM, PTPN1, FER1L4, AC092127.1, H2AZ2-DT, IMPDH1,
ENSG00000063587, MPHOSPH6, MYO1B-AS1, HECTD4, ELN, GCLC, LOC124902076, ENSG00000105889, LINC02777, LINC02172, SH3GL1, TTC5, TPP1, CHFR, TGM2, RPS13, WDFY3, GK5, ANK2, SMG7, IQCN, TTC39A, RHEB, NME2, WASH3P,
MTARC1, HKDC1, BCRP8, EEA1, EXOC7, AP1G2, SLC33A1, IFT122, APP-DT, FCER2, SLC11A2, FAM43A, LOC100419713, PC, AC087623.2, PDE7A, NBPF25P, NDUFB1, SCYL3, MOB3C, IPO13, NIF3L1, PHAX, GPR65, METTL25B,
ABHD15, CPSF1, TGOLN2, TVP23A, INTS12, MTRFR, EARS2, BAHCC1, GIPC1, NEMF, HESX1, NLRX1, CDK5, ENSG00000279901, SARS2, FCRLB, ATMIN, LRIF1, C11orf21, LOC101929609, RNASEK-C17orf49, UFD1-AS1, UBE2V2, LARS1, ENSG00000257135,
C2CD3, PDPR2P, SH3BP4, MICAL2, ENSG00000229143, POLR2F-AS1, ENSG00000280530, ENSG00000224366, RPL35A, ENSG00000279086, CHCT1, AGPAT3, ENSG00000262099, DMAP1, ENSG00000261810, WASHC5, TGFBR1, MARCHF7, MYLIP, ZNF629, CEP162, RN7SL346P, PPA1, EEF2K, EIF3J-DT,
IPO9-AS1, ENSG00000230530, CPT1A, EXOSC2, EIF1AD, HMGA1, QRSL1, DRAM1, ENSG00000248881, TSR3, RPS8, TMED10, LBX1-AS1, ENSG00000267059, THEM6, CGB2, WWTR1, SUPT7L, HAL, ITPR1, MPHOSPH9, SYMPK, AC133919.2, IRF2BPL, NCOA6,
DCTPP1, KEAP1, PVT1, INHBE, PAFAH2, AIM2, SMPD4, FAM229B, ENSG00000270344, WASHC2C, RBM39, PSMD12, CMBL, AKAP12, LOC124906209, CBX3, FRS2, EXOSC7, PKMYT1, STAT5B, NDUFV3, UBXN2A, PREX1, ACTG1P16, NFASC,
ONECUT1, RN7SL160P, ANXA2, PAXBP1, MRPL33, ENSG00000245750, DCUN1D4, SOWAHC, DICER1-AS1, SMAD1, STAG1, LOC124900237, CHRD, AFF1, CDCA2, GRHL1, APOLD1, HIF1AN, TARBP2, ENSG00000250599, PTPN9, MTCL2, CENPQ, TSPAN4, METTL18,
CAB39, ENSG00000259425, AP1B1, AL022157.1, ENSG00000241456, CYP2S1, KLF6, LGALS8, TREX1, LPIN2, RIPK2, ENSG00000232497, IDS, COX14, LINC00973, ATF7, ENSG00000214900, ENSG00000228918, ST6GALNAC2, GGA2, ATG4D, SZT2, EPHB4, RBM44, AC084018.2,
ZSWIM8, MAST3, MRFAP1L2, SLC33A2, ASB2, RPS20, ARHGAP6, AKAP19, ERC2, HACL1, LINC02352, GATAD1, CDC25B, KAT6A, STK38, AC073176.1, ENSG00000273269, TSNAX-DISC1, RPL21P29, ATAD2, DNAAF4, LOC124900414, SNCAIP-AS3, SHISA8, PLK1,
LOC105372480, SCNN1A, MIR4453HG, ARHGEF19, PFKP, COX16, PALM, ASB13, AC135048.2, ENSG00000124593, ENSG00000261067, MTO1, SLC9A1, VPS50, BPIFB2, DNA2, MAGOHB, SUGCT, RNF220, RPL29, ENSG00000255533, MFF, CDKL3, RBM28, PPP1R12C,
ENSG00000277602, U47924.2, RPL38, RAB30, RIN3, RNF7, ZNF3, ZSCAN25, KAT7, ENSG00000174840, APP, AGK-DT, DNAJB13, ENSG00000267475, LRRC28, SYF2, FANK1-AS1, HIPK1, DNAJB12, FBXO9, MAGEF1, LINC01003, LINC02739, ENSG00000165121, DIAPH1,
FCHSD2, MYO9A, CAB39L, ENSG00000231471, INIP, SRXN1, ENSG00000255992, STX6, ENSG00000248740, ST3GAL3, PTPN4, ISOC2, EHD2, LOC124901582, UBE3D, STAG3L5P, SLC8A2, ENSG00000259171, CCL24, PRMT5-DT, SELENOH, ENSG00000248884, TRIM72, FRYL, CFAP418,
SMAD3, GABPB1, NUP210, CCDC174, MZT2A, PPT2-EGFL8, AHSA2P, PRXL2C, ENSG00000274823, MBNL1, ENSG00000283352, AP1M2, POLR2H, ENSG00000267335, EPB41, SERPINA11, IL23R, ENSG00000278822, ATG5, POLG-DT, GSR, BEX3, SENP5, AURKAIP1, ENSG00000279753,
SUV39H2, LINC-PINT, ITGA7, GALNT10, COG3, SEPTIN9, ENSG00000236777, ATL2, EVA1B, AC116366.1, AL109614.1, VPS72, PPME1, IK, C1GALT1, SNX30, ENSG00000251685, R3HDM2, LRRC32, CACNA1D, NARF, ANP32E, COQ3, NPL, UNC13B,
MEIS3, SH2D3C, AC145285.3, AC025580.3, SYPL1, MIR4638, TRIM25, DHPS, STRIP1, VAC14, PKIG, ADAT2, ENSG00000233108, MIR1207, SYT16, RRP1B, LOC105375070, LGR6, CRAT, IQCK, CORO1B, ENSG00000270632, PDGFB, METTL25, CELF3,
CRKL, ZNF790, CHLSN, ENSG00000260007, SLC27A4, AL356488.2, GNG7, PPP1R12A, LIX1L-AS1, NFE4, LOC105376944, STIM1, EPCIP-AS1, EYA2, CDK9, ENSG00000258881, NDST1, LSM10, UBA52, RN7SL477P, ALG1L10P, FEM1B, LAT, CPEB4, IFT25,
INKA2, ETS1, NACA4P, SELPLG, SMCHD1, QTRT2, UBE2Q2P1, ATP6V1B2, FLYWCH1, LIFR, TMEM87B, AC074050.2, GTF2A1-AS1, LINC02583, ENSG00000224311, TKT, RAD52, FRG1-DT, TUBE1, SORBS1, SNORD26, ZNF582, MTHFD2, PXT1, MRPL13,
LINC01732, SLC36A1, ENSG00000270136, WHR1, PRKAR1A, Z82244.2, HSD17B7, TMEM140, CWC25, CCDC78, AC117465.1, ADORA1, CYP2B7P, OGT, BZW2, ATXN7L1, PSPH, ENSG00000272277, ENSG00000269388, ZNF598, RHPN2, NTNG1, BRMS1L, PSTK, LINC02944,
MYBPC2, SLC29A3, PSMD9, C4orf36, ENSG00000229539, CSNK1G3, ABCA12, LNP1, HOOK2, COX6A1, EXOSC8, NCLN, PUS1, WDR38, NEDD1, DHRS3, ASB6, RNA5SP304, ENSG00000159216, SMIM12, MIR203A, CORO1A, TSNAX, MIR4767, CENPV,
GLI3, CLN6, YPEL1, PIDD1, NTAN1, ANKRD16, RPL32P30, STX18-IT1, SKIC3, TFB1M, FAHD1, ARRDC3, ENSG00000278986, HEXD, LINC01270, ENSG00000205534, RABL6, SIGLEC11, NRK, RNU5B-1, ERC1, TAF8, MZT2B, THUMPD2, ENSG00000254333,
COMP, LOC124904695, MATCAP2, HEATR1, PTPN18, FMC1, CAPN12, RNA5SP273, SENP1, KLK1, CDAN1, ZBTB21, EIF2D, VPS36, SFXN5, LMF2, CTNS, ETFRF1, CITED1, ISY1-RAB43, MAN1A1, CMTR2, NBPF9, ENSG00000225513, SMG1P1,
BRAP, MBP, AKAP3, RRP1, BCL9L, CREBRF, HUNK, TLR9, FAM167A-AS1, AATF, RCN1, MARCHF6, LACTBL1, ECHDC2, CYTH1, ENSG00000259899, TCTN2, TRABD2B, BCYRN1, MIR7-3HG, TC2N, CATSPER1, ZFP1, GSTA1, PCID2,
LRRC23, ZNF205, URM1, PFDN4, SLC30A9, MIR8059, PTGES3L, KDM1A, GATA1, VDAC2, SSBP4, AC110285.5, PARVG, MDH1, ENSG00000260213, TAF4B, GSTM2, ZCCHC2, IGF2BP3, KDM3B, USHBP1, HAUS8, AC005332.4, CDIP1, AK4,
RNU6-1, TAF1D, TMEM119, RDH10-AS1, IMMP2L, CDC14B, MAP3K9-DT, CFAP410, MEF2C, TRAF3IP3, ARAP2, ZFTRAF1, FRS3, DAGLB, ATP8A2, DPY19L4, MRTO4, LDLRAP1, ZDHHC7, ENSG00000277444, AL627171.1, ENSG00000242444, ENSG00000278045, ZNF184, DNAI2,
ARHGEF10L, ENSG00000188459, ZFAND4, AP3S2, C12orf76, NEAT1, SLC5A5, CELF1, ENSG00000233806, NARF-AS2, ENSG00000259943, RNA5SP242, AC092162.2, DSE, HMGXB3, RWDD1, ZNF775, ABHD12, FBXL5, GUSBP1, MRPS31, ENSG00000231034, ENSG00000144455, PARP16, GTF2H2C,
MLF2, BHLHE40, UBE2D3, AL513122.2, B4GAT1-DT, SLC51B, SIX5, ENSG00000234478, SNX16, CC2D2A, AC113398.2, KIFC1, TMEM259, SPG11, ATP8B4, DHX8, H2BC15, SLC39A10, PLD3, KLHL17, ENSG00000280444, WASHC2A, FBXW11, GGTLC2, FZD2,
VIM-AS1, LINC03227, ENSG00000213108, ENSG00000275693, JMJD1C, FBXO36, TMEM164, NEURL2, ZNF672, SNAP23, PCSK4, AP000721.2, BTG1, TDRD7, SETD5, ZNF23, EXD3, CCDC92B, CABP1, SRP19, DOCK5, MMP24OS, CDCA7, ENSG00000169093, ENSG00000257956,
PDGFRB, AL034548.1, PAK4, UHRF1, PHLDA1, TTC3, LOC105370941, LINC02683, AHSP, DNAJA4, MYO1C, ELP2, AC104187.1, NECAP2, MCOLN1, RPL41, RBBP5, ZNF106, SHOX2, IRF6, ZSCAN16-AS1, SPHK2, AL357078.1, AL139099.4, ENSG00000261348,
KREMEN2, ZNF217, RNASEK, DISC1, TDP1, RUMY2, S1PR4, LINC00484, SLC39A6, HMOX2, PIGM, MMUT, CLU, SMARCAL1, PPP1R14B-AS1, CENPF, ENSG00000206828, OSBP2, ENSG00000217094, MAP4K4, ZNFX1, KCNB1, ENSG00000249333, PSMG4, DRD1,
MIR4322, TAFA2, NAIF1, CTDNEP1, SNRNP35, ENSG00000228274, SMG5, HES2, GPHRB, PDLIM5, HIVEP1, NDUFB9, TMEM41A, ENSG00000240122, TOMM70, USP34, DDX5, HYCC2, IL4I1, KDELR1, TNFRSF1B, SMLR1, ANP32B, ARHGAP11A, SLC25A24,
AC124067.4, ENSG00000271849, AC104461.1, ENSG00000228624, YKT6, HNRNPA2B1, INO80B-WBP1, ELMO1, ENSG00000235151, EPB41L5, GAPDHP22, RAD50, TBC1D4, AC005972.3, GMDS-DT, RAB30-DT, CCDC85C, ATP5IF1, ZGPAT, MRPS23, LARP1B, MEX3C, MAP7D1, FAM78A, EEF1AKMT1,
VIL1, TDH, MEIS2, USP20, SHQ1, RANBP9, RAN, HPSE, SMAD7, E2F6, AC244502.3, ENTPD5, AC010883.1, SEC63, MRPL44, HPS1, DPH5, TAL1, SPINT2, TMEM255A, TNRC18, MAFK, GYPB, AL353803.4, ENSG00000141979,
ENSG00000250299, ASNS, HOXC5, LOC101928053, ITGB5, AL590440.1, BLTP3B, AL359258.2, VPS26C, ENSG00000247735, CLDN6, LOC102724684, GPR199P, KCNQ4, ADD3-AS1, MARCHF8, CLIP2, MPLKIP, APC2, OGFOD3, RNU7-27P, LTBR, MACF1, INPPL1, CD274,
AP3M2, RAG1, CIZ1, TOR1B, AC068831.6, NDUFB3, C5AR2, ERBB3, KCTD5, TMEM121B, PIGP, PGAP1, ZNF271P, ANKRD37, PRKDC, MOB3B, BAG2, RPS29, TDRKH-AS1, DDX17, MARF1, CAPN2, PPP6R1, STRA6, THOC5,
PRLR, SMARCD2, SLC25A4, FP325332.1, MGME1, RNVU1-4, RPL35AP, DNM1, EPM2A, EIF2B2, ENSG00000262879, SLC19A2, H2BC26, JPX, SEC13, ENSG00000226644, CUL2, ZNF24, ENSG00000241721, NUSAP1, FSTL5, SPEG, DLG1, USP30, AC008735.2,
ENSG00000206120, SIGLEC6, DAO, GNG4, SLC71A2, STAT6, ENSG00000271918, TMEM222, TJP1, ATF3, ENSG00000269054, NR4A2, SCAF8, TATDN1, TRIM41, CCNG2, POLR2C, AL713965.1, ITGB1-DT, DDX18, LIG1, ENSG00000214772, NCAPD3, DHRS7, ENSG00000224032,
IFI16, ENSG00000265746, PDIK1L, ZDHHC12, SUGT1, PGAP4, CTNND1, P2RY12, NPTN, ACSL6, VSIR, TMEM35B, LINC02453, ALKBH3, HACD1, GFRA2, DIPK2A, BUD13-DT, NOM1, MKNK1, STAU2, PBX2, SCARB2, PRR14, OTOG,
SLC39A14, SMPD4P1, DDX3X, HABP4, ENSG00000259637, GCN1, FBH1, CLN8-AS1, TMEM150A, RNF167, AL358933.1, AC025048.1, LASP1, FTCD, NKD2, SSR4, ENSG00000250114, TCTN3, NUTM2B-AS1, AC011445.2, EGFR-AS1, SUGT1-DT, DAP, MYH14, PAXIP1,
ENSG00000273537, KDSR, FAM168A, ENSA, RPL37, ETS2, IARS1, RRAGC-DT, AC004257.1, COPS7B, MYL6B-AS1, ENSG00000204709, SCAND1, LOC124902453, ENSG00000257800, PFKFB4, AC117386.2, LINC00871, ZNF705A, GPHRA, KYAT1, TRAPPC9, TMEM74B, DPP8, PRELID3A,
ZBTB39, RPL31, HAVCR1, TRAFD1, RREB1, MRPL4, VIM, CAV2-DT, AL137856.1, AC022098.4, SDR39U1, VMA12, SNHG5, NRBP2, RBM45, SLC25A25, MALSU1, KLF4, YWHAG, PARK7, TNK2, KLHDC10, ADSS1, B3GALT6, LINC02210-CRHR1,
TIA1, LOC124904642, SLC25A30, NDRG2, LSM14B, AC133550.3, MAN1B1, DENR, CDC20, MCIDAS, LINC01012, BSG, ZBTB45, CABIN1, PPP3CA, SMIM18, SURF6, ENSG00000256861, ENSG00000274760, ARRDC3-AS1, ZCCHC9, CIRBP, MCM4, ACOT8, ENSG00000237206,
ATP6V0D1, ZNF780A, TNS2-AS1, ZNF581, AC008760.2, WDTC1, RNF214, CMKLR1, MAN2A1, PRSS23, NDUFS7, TBPL1, LZTS3, UBFD1, PRR29-AS1, TUBA1A, HIRA, SCN1B, SH3BGR, BLOC1S1, PPP5D1P, ETV1, NEK2-DT, WT1, MRPL39,
VPS16, PPID, LYLDT1, CLN3, SIRAL2, PKDCC, SLC71A3P, ENSG00000280778, CHILL1, IL11, H2BC18, LIMS2, MTRES1, ENSG00000249112, ABCA17P, ADARB1, ALG5, INTS2, ENSG00000226340, PRKAB2, LOC105369167, NUP62, ENSG00000282508, TMEM69, KCTD3,
EFCAB7, UBTD2, CMPK2, ACY1, PSMD11, FRMD4B, ANKEF1, PSMF1, APH1A, MIER2, TTI1, ARHGEF26-AS1, EPB41L2, TMEM132A, TBC1D19, MED15, MAP3K5, NDUFA10, GPR22, ZNF821, ESYT2, CPNE3, AC034102.3, ENSG00000253603, PIGX,
SF3B6, ENSG00000267604, NOL12, EXD2, VARS2, CBFB, ZNF382, SF3A3, CPAP, TBK1, RPS3, GADD45B, CCNE1, MAF1, AC078929.1, PTP4A3, LINC01132, ANGPTL6, HOXB-AS1, CENPM, ZKSCAN8, MEGF8, UBE4A, MIDEAS-AS1, PES1,
ENSG00000278863, AC078909.1, E2F3, FOXK2, LRATD2, RIMS3, GALE, ENSG00000279133, POLDIP3, APBA3, PAPOLA, ARHGAP24, SLC24A1, FBXO27, LIMD1, NDUFC2-KCTD14, AL138895.1, CDKL1, SNX10-AS1, RCAN1, ARHGAP45, LNCATV, ATG14, PER2, CCDC43,
ARL5C, ADGRE2, TAF10, MRPL17, TSPAN14, SAR1A, SQSTM1, TPR, LINC01562, AC002470.1, DDX55, GLUD1P3, SAMD14, ENSG00000100101, HERPUD2-AS1, HSPA6, MLH1, RO60, ZSCAN5A, ZNF461, ABCA3, HNRNPL, METTL15, HIPK1-AS1, PTMS,
PPFIA3, MTF2, ENSG00000280186, RNU6-316P, KHDRBS1, LINC00853, POLR1B, BARHL1, ZNF175, MEF2C-AS1, BANK1, WBP2, AAMDC, YIF1B, LOC124903852, ENSG00000267740, PMS2P4, KIF13B, ENSG00000283635, RPL15, ENSG00000249406, SLCO2B1, PPTC7, RPS6, AC087521.3,
TSHZ2, RPLP0, FOXN3, KRT7-AS, EDARADD, ERGIC1, SBNO2, POLR2D, MAPK6-DT, LMNB2, GFI1B, TCP11L2, ENSG00000240429, C6orf141, ACTA2, TNRC6A, RPS23P10, PRPF8, ELP3, PSIP1, RPS14, EIF6, STUM, GTF2A1, RUSF1,
ACAT2, WNT4, SMPD4BP, ENSG00000279861, ICA1, SLC25A28, LINC02537, PLEKHM3, RN7SL521P, ARHGEF3, EGR1, ICAM1, TNIP2, SAT1-DT, ATP6V1G1, SDC3, CNTNAP2, TFRC, AC015912.3, EBNA1BP2, AC134043.2, CD58, SRSF1, HUS1, RCC2,
SNORD15A, DACT3-AS1, IZUMO4, ABCC12, UTP20, DNAJC14, ENSG00000235237, SNORD41, STEAP1, EXOSC3, TENT4B, POFUT1, AC100797.1, HEXA, GALNT4, SDK1, GIT2, ENSG00000267595, ERLEC1, COPS5, REM1, SPNS1, AL139286.2, WDR83OS, SNRPA1-DT,
PPP2R5C, SAT1, ENSG00000262633, FUT8, COX6CP7, ENSG00000272869, GTPBP3, ENSG00000267676, AC005224.1, GTF2IP4, POGLUT1, PDCD6IP, PDCL, LOC100132669, TLK1, HTR3A, ENSG00000200488, ZNF221, SNHG17, MKRN3, WIZ, NUF2, DIABLO, ENSG00000271109, SYNCRIP,
HIKESHI, SLC9D1, GP6, ZXDC, PCM1, ZNF195, NRBF2, FMC1-LUC7L2, ENSG00000272524, AL590787.1, NSL1, ATP6V0D1-DT, FOXJ3, CEP290, KCNAB1, USP15, IQCF5-AS1, IL17F, PEX3, ASPSCR1, NSMCE4A, SYNPO2, ITGB1, PISD, DYNLL1,
RNF216P1, AKT3, PAM, CMPK1, DYNLT2B, SPDEF, ENSG00000279601, MTLN, KLHL22, RNU11, KXD1, CRHR1, BATF2, ENSG00000235944, DYRK1B, RNU2-17P, PDCD1, PPIL3, MED26, CRYBG2, CENPK, ENSG00000260173, SMCO4, ARID3A, ST3GAL2,
AL160408.5, ENSG00000277583, DCUN1D2, ENSG00000267261, COQ10A, SKIDA1, EFCAB12, TMC8, AQP7, CBX3P2, TSLIG1, RNU7-14P, TOR1AIP1, AC093904.1, ENSG00000260769, SEPTIN7-DT, RNU6-366P, PPM1N, ACHE, JRK, HPS4, ENSG00000270099, BCL2L2, SMG9, ATF7IP2,
SLC60A1, STT3B, IL1R1, TARDBP, GNB2, DST, MRPL21, ECE1, RTN4, PAK1, ARL14EP, AL645608.2, TOB2, OLFM1, IL15RA, RGS6, ENSG00000277072, PIGZ, RNA5SP434, RBM17, TNFRSF21, RMP24, ENSG00000228393, AC010976.1, AC005280.1,
SLC44A2, POLR1A, ENSG00000281938, GOLM2, ENSG00000156273, MECOM, SATB2, RTCB, ENSG00000176700, MIR4521, MIR4515, MINCR, ENSG00000281741, ERVK3-1, MIDN, SH2D1B, CLN8, HTR5A, AL662884.1, API5, RHOT1, NFE2, ENSG00000226243, DLG4, ANLN,
NOTCH1, PPIEL, MIR6880, KLHL25, STEEP1, RPS28, NDUFA2, POLG, IMPA1, PBRM1, BMS1P4-AGAP5, POLR3B, CKLF, ENSG00000260514, IQCE, CLDN14-AS1, COMMD10, DMAC2L, SVOP, ENSG00000253257, MIR4458HG, CDK12, ENSG00000273345, RNU12, OSBPL3,
BICRA-AS2, AC245060.5, ATP5MC2, PPP1R14B, CAPRIN2, KIRREL3, COL6A1, NAGLU, BEST1, CZIB-DT, ERCC5, LOC105372710, KIF21A, SRGAP2C, RBM26, RRP15, DMTF1, BPTF, IQGAP2, RNU6-560P, SSU72, KCTD20, CLYBL, ENSG00000268849, L3MBTL3,
SP1, RBM26-AS1, ISG20, TMEM168, ARID1A, ENSG00000228903, ATOX1, CEP43, ENSG00000225760, ENSG00000263809, KLHL36, AC013403.2, ZNF554, AC078850.2, CHIT1, RPL13A, MACO1, RC3H2, SCYL1, TMPRSS5, AC022400.4, RFC5, LINC01716, FAM47E, LINC01128,
RBM20, MIR4733HG, UCHL5, ENSG00000225506, ENSG00000279865, COL25A1, METTL21A, DAZAP1, ARNT, IGHMBP2, LMLN, BUD13, RHCE, NDUFA5P3, LOC124902769, ASXL1, RNA5S12, TNNI2, PROCA1, CASC3, NUFIP2, SNHG20, LOC124904802, MMP17, ENSG00000270299,
SNHG1, RAB28, PIK3R3, MTMR10, UPF1, C7orf25, NAPSA, MAT2B, DXO, CNKSR1, APOM, C10orf88, AC090970.2, LRSAM1, LOC112268270, MIR4256, UBE2F-SCLY, FBXO31, ENSG00000241690, DUSP19, RUNX1T1, SOCS7, GDAP1, SSU72-AS1, CKMT2-AS1,
WDR70, TFEB, TRIM59, ARFRP1, ANKRD20A5P, PHF21A, SLC2A1, ASF1B, ZNF561, PRKCE, NR4A3, PRKCD, MIOS, ELOVL6, ADGRV1, PCNX1, PTCD1, SLC44A1, AL031123.2, DPF2, FXYD5, CLDN23, AC023509.3, KCTD21, GLI1,
CFLAR-AS1, ENSG00000198106, CDK5RAP1, SRRM2-AS1, AL161785.3, MBD5, SMG7-AS1, ENSG00000235214, TPRA1, ABHD2, RPL5, AACS, MEIOB, RBPMS, PHF8, AC010333.3, ZNF674, TNS1, LRRC51, PSAT1, SMURF2, TK2, COP1, MIR34AHG, NEU4,
ENSG00000267179, PXYLP1, ENSG00000229282, CNOT6, ZNF563, GALNT9, COMMD4, LINC01409, CXXC4-AS1, STRN, KRABD3, CCT2, AL359710.1, CSF2RB, AL162464.1, AC246785.3, B4GALNT1, ABCA15P, AC027031.2, AKAP13, TOP2B, LOC100133029, SEC24C, AC116351.2, ENSG00000258790,
ARHGAP22, CNIH4, KRR1, PIK3CB, AL161785.2, LINC01960, HES4, BTBD10, DRC7, KIF15, YTHDF1, TRIP13, DNASE1L1, AC117383.1, BRPF1, ENSG00000259755, ENPP3, TMEM63B, ENSG00000254692, RAD54B, ENSG00000272752, TBC1D13, RHAG, LDAH, ABCF3,
DCTN4, SNORD25, GDF11, AC026471.4, SREK1, LOC730098, ENSG00000225880, RPL26, LRRC37A3, GOT2, CDK5RAP2, ENSG00000228404, LOC100128362, HOMER2, CYP4F12, SRPK2, RAD51D, GABPB2, ATP8A1, C17orf58, BPHL, GPCPD1, AAAS, CCDC42, ENSG00000279533,
IBA57, PARL, ARHGEF17, REEP5, CDKN2AIP, ENSG00000253633, RBBP4, FERMT1, PDXK, NTMT1, GTF2H4, LINC02609, TGS1, AC010327.5, TECR, PITHD1, EIF4E, SNRPG, OXCT1, METTL9, RPL27P4, ENSG00000226767, UBC, ITGB3, KANSL3,
VPS13B-DT, MCF2L, C19orf25, HARS2, ENSG00000279599, CUEDC1, KCTD13, STEAP3, WDR41, SUPT4H1, RN7SL446P, RPS7, CSMD2, SYN1, MED23, STXBP3, ZNF564, PDE4A, PEX5, TLK2, RFTN1, SURF2, PANK2, USE1, SCARB1,
PKD2L2, NLK, GOSR2, DHX33, ENSG00000255517, PPP6R3, NXN, IST1, KCNH4, MIR4727, CHEK2P2, FBXO34, SLC39A11, SOCS2-AS1, GAL3ST4, RFX1, IFRD2, AC112907.1, AL499627.1, AC026401.1, ATAD2B, LAMTOR1, FOSL2, IPO8, RPA3,
SLC35D4, UBXN6, ID2, CCDC86P2, RGS5, FIBCD1, EPOP, BMS1, ARSK, ENSG00000184220, RABGGTA, FNBP4, LRP2, AP001437.1, SUGT1P1, ENSG00000237517, DUSP16, ENSG00000268711, LINC00365, RPS19, RAB33B, MRS2, MIR5188, CCN1, FEM1A,
SPRY4, SNRPE, LOC100419318, PYGM, HBD, DRAP1, C3orf86P, MAN2A2, GINS2, DSTYK, PDIA5, B4GAT1, SLC35E1, ENSG00000227911, NPRL3, STX3, DNAJB1, AC104389.2, LOC101929270, NDUFA3, TANGO6, NOL8, ZNF653, ZSCAN12, CARNMT1,
RTEL1, LHFPL7, AC103724.3, ENSG00000278989, CRLF3, CYP4B1, LIN28B-AS1, PSMC3, DYNLRB2, USP4, KIF23, OBSL1, AC080013.5, FGFR4, TCEANC2, UBE2B, CAPZA2, ENSG00000251015, RFK, SCARNA2, ZBTB34, ENSG00000260927, RN7SKP192, EVI5L, ENSG00000257878,
ITPKA, ELK4, AC003965.2, POMGNT1, CALM3, TPK1, NRF1, BFSP2-AS1, EHBP1L1, ERCC1, USP34-DT, AC005393.1, GNL3L, PNKP, ENSG00000258311, UROS, LYPD6B, RRBP1, ID2-AS1, USP2, UQCR11, RPS10P31, PCCA, HDAC2, CPLANE2,
ENSG00000230185, SEH1L, PTPRK, ENSG00000282995, PDE2A-AS1, SPN, TBL3, AC092720.1, TF, ENSG00000236352, AFAP1, ENSG00000228327, FXN, ISLR2, IMP4, ANKRD40, MRPS33, NOTCH4, DHRS13, ENSG00000228450, AXIN2, KBTBD7, BRF2, UBE2V1, CSPP1,
P4HA3, LINC00240, SLC22A16, NTHL1, AL031665.2, AC090506.1, RIMOC1, LOC124903031, AC010542.2, ORMDL2, ATXN1, LINC00964, NEK2, BCL7B, SEPTIN10, UBE2Q2P12, ENSG00000267477, UBE2I, XKR6, ENSG00000259522, LINC00689, TJP3, ATPAF1, AC074032.1, SRPRB,
CTDSPL, CRYBG1, L2HGDH, SOD2, INTS14, USP31, MAML2, HSDL2, CTHRC1, KBTBD4, ENSG00000254732, MIR4530, NDUFS3, CEBPZOS, NCBP3, RNU6-8, CSK, EHBP1, ENSG00000240063, IGLV3-19, RAP1GAP, NPW, GLCCI1, TUBB2A, GPRC5C,
CCDC97, KLKB1, DGKZ, ALKBH7, CFAP92, VWA8, MIR762HG, RNU6-929P, SNHG7, BRD9, NAA16, KLC1, PALLD, MORF4L1, ATAD3B, HSF2BP, HEATR3, PTP4A1, TFAP2A, ACTN4, ENSG00000269236, OVOL2, CDK2AP2, ESS2, CALM1,
KIFC2, TWF1, AC009097.4, TSKU-AS1, NDUFAB1, SNRPA, PDIA6, TAP2, CCDC191, MRPL1, RPL12P7, SIRT1, RTTN, LINC02028, LINC01398, SERP1, TNS2, MIR638, CCZ1P1, PPP2R5B, ENSG00000278865, PGAM1, MVK, NRP2, CACNG5,
AC008738.1, PAIP1, DNLZ, CNEP1R1, RNF17, MAP3K20, EZH2, UBE2E3, AC008667.4, ENSG00000276805, MFF-DT, ENSG00000224971, ZMIZ2, ORMDL1, CNOT6L, AL390718.1, MRAS, TTC1, CHEK2, CIC, AL158152.2, WASL-DT, ABT1, CHMP6, RRAGC,
PAXIP1-DT, ERH, MCU, GNS, SURF1, PHIP, TBC1D10A, MAST2, PCYT1A, PEX6, ICA1L, ADGRD1, LOC105372738, HEXA-AS1, LACTB2-AS1, MAPKAP1, ENSG00000275054, SNORD12C, UBA2, LINC02734, ADAM28, EPC1, PPP1CB, MAPK6, GEMIN7,
PPP3CB-AS1, RNY4P34, PHYH, STYXL1, VAMP5, ACTB, BACE2, JAGN1, LINC02953, PHTF2, SPPL2A, LINC02753, STKLD1, CDH22, NCKAP5L, ZNF148, ENSG00000278982, ATXN7, IL18, EFCAB5, DSCR8, ARHGAP5, ENSG00000231533, PRKCH, CHSY1,
KLHDC9, EBI3, CDKAL1, TOR1A, GOLGA8B, GLIS2, PCLAF, CBX4, CTBP1, HBP1, ENSG00000263862, H2AZ1, RAB39B, TENT4A, KPNA3, TMTC3, MIR3189, LINC00937, AC244453.2, AL450322.1, ICMT, TMCC3, AC005972.1, SLC2A1-DT, ENAM,
LZTFL1, CCBE1, ABO, CD22, SORT1, UQCC3, RPL18, MED13, C17orf75, NNMT, LINC00869, FBL, PEAK1, SWSAP1, ENSG00000238215, ILRUN, PHYKPL, ENSG00000254271, SCAANT1, ENSG00000239828, SLC16A1, CEROX1, TEDC1, ZNF783, ENSG00000230375,
SYT12, PKN1, TM4SF19-AS1, WIPF3, HDDC3, SDF4, CCDC171, SRRM3, AC104123.1, ENSG00000237978, ITGAV, SLC46A3, HAUS5-DT, ZBTB38, MIR4766, ZFP90, FLJ33534, SIGLEC16, PSCA, ZMIZ1-AS1, SLC22A17, TPX2, ABI1, PRKAB1, BRD3OS,
SPRED2, ENSG00000279775, CBLN1, ITGB3BP, DPY19L3, ARL14EPP1, HMGN1P32, ATP2B4, SMARCD1, G2E3, CA13, ENSG00000253394, MIR4659B, CCT8, TRDMT1, MSLNL, TACC2, CHST12, BLCAP, TRAF5, LENG9, NUP50, ENSG00000259753, LTBP3, CCSER2,
HIPK3, GBA1, ERICH6-AS1, MAPK1, MAD1L1, BAX, BCAN-AS2, TCF3, ACTL8, DICER1, VTRNA2-1, ZNF638, LINC02798, SLC38A10, KCNN4, RN7SL239P, NOC2LP1, TRIM5, AL451042.1, ULBP1, ALDH3B1, AC135048.3, SLC25A12, TAOK1, TMEM242,
SRSF7, AP4M1, ZC3H10, RMC1, DDX51, HMBOX1, SPIN2B, ENSG00000267375, MAML3, AURKA, HARS1, GNL3, FTCDNL1, COPB2-DT, SCUBE1, MAP7-AS1, ENSG00000269961, KIRREL2, SRCIN1, HSPA1B, FOXA3, ARMH1, CSF3R, PCOLCE, RPL12,
ENSG00000264538, SRCAP, TLE3, EIF3B, MIR3681HG, AC008406.3, TRG-AS1, CRABP2, IRF9, TMEM200B, SHFL, ENSG00000255508, RTN2, DNAJC11, ZER1, PIR, MRPS14, IQSEC1, HPS6, AL109811.4, UBTD1, TMIE, ENSG00000234964, NOP10, CYB561A3,
AC073367.1, GPR161, LRRC1, C11orf98, VAPA, XPO6, ZNF101, TRAK2, HASPIN, AC079305.1, ENSG00000266575, VPS13B, MAP3K1, PHYHIPL, PRDX1, AC010205.1, BPIFB1, SNX33, ENSG00000279202, FLJ38576, SMG8, TARS1, LOC124904890, AP000936.1, RNF126
